multivesicular body, internal vesicle
Sus scrofa, Gene Ontology annotations

A membrane-bounded vesicle wholly contained within a multivesicular body.

Identifier: GO:0097487
Parent terms: is a endosomal intralumenal vesicle; part of multivesicular body
Aspect: cellular component
Evidence codes: IEA electronic annotation; ISS sequence or structural similarity

Genes annotated directly (4):
- CD63 (CD63 molecule): located in, IEA
- APOE (apolipoprotein E): located in, IEA; ISS
- LRRK2 (leucine rich repeat kinase 2): located in, IEA
- PMEL (premelanosome protein): located in, IEA
